# CSNK1E

Organism: Homo sapiens
Source: miEAA, NPInter mature

microRNAs (63):
- hsa-miR-1183
- hsa-miR-1237-3p
- hsa-miR-1271-3p
- hsa-miR-1299
- hsa-miR-134-5p
- hsa-miR-141-3p
- hsa-miR-143-3p
- hsa-miR-147a
- hsa-miR-149-3p
- hsa-miR-15b-5p
- hsa-miR-16-1-3p
- hsa-miR-182-3p
- hsa-miR-185-3p
- hsa-miR-195-3p
- hsa-miR-1972
- hsa-miR-200a-3p
- hsa-miR-210-3p
- hsa-miR-296-3p
- hsa-miR-31-5p
- hsa-miR-3118
- hsa-miR-3151-5p
- hsa-miR-328-3p
- hsa-miR-339-5p
- hsa-miR-33a-3p
- hsa-miR-33b-3p
- hsa-miR-34a-3p
- hsa-miR-34c-5p
- hsa-miR-370-3p
- hsa-miR-411-3p
- hsa-miR-424-5p
- hsa-miR-4252
- hsa-miR-4261
- hsa-miR-4263
- hsa-miR-4274
- hsa-miR-4276
- hsa-miR-4283
- hsa-miR-4320
- hsa-miR-449a
- hsa-miR-449b-3p
- hsa-miR-4770
- hsa-miR-497-3p
- hsa-miR-503-3p
- hsa-miR-513c-5p
- hsa-miR-514b-3p
- hsa-miR-532-3p
- hsa-miR-542-3p
- hsa-miR-545-3p
- hsa-miR-548p
- hsa-miR-548w
- hsa-miR-570-3p
- hsa-miR-581
- hsa-miR-582-3p
- hsa-miR-590-3p
- hsa-miR-6088
- hsa-miR-623
- hsa-miR-626
- hsa-miR-641
- hsa-miR-658
- hsa-miR-7-2-3p
- hsa-miR-759
- hsa-miR-92a-2-5p
- hsa-miR-942-5p
- hsa-miR-96-5p
